gga-miR-6671-5p
Gallus gallus, miRDB v6.0

Method: targets predicted by MirTarget, scored from 50 to 100; a score above 80 is most likely real

Predicted targets, score 80 to 90 (39):
ARPC5L, ASB1, ASB10, ATG13, BACE1, BEND4, CAPN3, CCSER1, CD276, DIAPH3, DISP3, DNMT3A, EBAG9, GAB2, HSDL1, IFT56, KIF3C, LHFPL3, LOC416696, MAEL, MAN1A1, MTOR, OGFOD1, PLAGL2, PLEKHO1,
PPP1R21, RCSD1, RNF180, SGCD, SGPP2, TCHP, TPK1, TRAIL-LIKE, TRIM63, ULK2, VIT, WHSC1, ZC2HC1C, ZDHHC14

Predicted targets, score 90 to 100 (14):
CNIH1, GPR146, FGF13, AVL9, RCAN2, PNLIPRP1, ENPP2, UBA2, NUP188, PTGFRN, CCDC3, CAPSL, LMTK2, MMGT1

Transcript models since retired from RefSeq, score 80 or more (26):
- XM_015283228
- XM_015278068
- XM_015287225
- XM_004941096
- XM_015287075
- XM_422312
- XM_015293646
- XM_015276513
- XM_004936554
- XM_015273372
- XM_004941095
- XM_015296458
- XM_015276144
- XM_015283026
- XM_015287076
- XM_015275904
- XM_015276143
- XM_015278065
- XM_015276512
- XM_015293904
- XM_015293903
- XM_015278063
- XM_015276514
- XM_015293906
- XM_015278069
- XM_015277514
